Organism: Candida parapsilosis CDC317
Source: Gene Ontology annotations
Aspect: biological process
Evidence codes: IEA electronic annotation

Genes annotated directly (1):
- YNK1 (nucleoside diphosphate kinase): acts upstream of or within, IEA

GO term: UTP biosynthetic process
The chemical reactions and pathways resulting in the formation of UTP, uridine (5'-)triphosphate.
Identifier: GO:0006228
Synonyms: UTP anabolism; UTP biosynthesis; UTP formation; UTP synthesis
Parent terms: is a nucleoside triphosphate biosynthetic process; is a pyrimidine ribonucleoside triphosphate biosynthetic process; is a pyrimidine ribonucleotide biosynthetic process; is a UTP metabolic process
